GO term: double-stranded RNA binding
Species: Escherichia coli K-12
Database: Gene Ontology annotations
Description: Binding to double-stranded RNA.
Identifier: GO:0003725
Synonyms: dsRNA binding
Parent terms: is a RNA binding
Child terms with annotated genes: RNA strand-exchange activity (1)
Aspect: molecular function
Evidence codes: IBA biological aspect of ancestor; IDA direct assay; IEA electronic annotation

Genes annotated directly (4):
- tsaC (L-threonylcarbamoyladenylate synthase): enables, IDA PMID:11206077; IEA
- rnc (RNase III): enables, IBA
- hypF (carbamoyl--): enables, IEA
- yciO (putative RNA-binding protein YciO): enables, IEA

Further genes annotated to more specific terms (1):
proQ
